Organism: Homo sapiens
Source: Harmonizome dataset HMDB Metabolites of Enzymes
Set type: metabolite
Association: protein-metabolite associations by manual literature curation
Measurement: association by literature curation

Genes (34):
APOB, MOGAT1, PLB1, CD36, PNPLA3, CETP, APOA5, MOGAT2, LIPC, DGAT2, LIPA, PNPLA4, PNLIPRP1, MOGAT3, MTTP, LPL, P4HB, APOC3, LIPE, CPT2, LIPF, CES1, CPT1A, PNLIPRP2, APOA1,
CPT1B, APOE, CEL, MGLL, SLC27A1, PNLIP, DGAT1, LIPG, APOA4

Set: TG(18:1(11Z)/22:5(4Z,7Z,10Z,13Z,16Z)/20:1(11Z))
Link: http://www.hmdb.ca/metabolites/HMDB49536
